Organism: Mus musculus
Source: miEAA, GO Annotations indirect mature

microRNAs (83):
- mmu-let-7a-5p
- mmu-let-7b-5p
- mmu-miR-103-3p
- mmu-miR-124-3p
- mmu-miR-128-3p
- mmu-miR-129-5p
- mmu-miR-133a-3p
- mmu-miR-136-5p
- mmu-miR-137-3p
- mmu-miR-140-3p
- mmu-miR-140-5p
- mmu-miR-145b
- mmu-miR-149-5p
- mmu-miR-15a-5p
- mmu-miR-17-5p
- mmu-miR-1897-5p
- mmu-miR-18a-5p
- mmu-miR-18b-5p
- mmu-miR-1929-5p
- mmu-miR-196a-5p
- mmu-miR-1a-3p
- mmu-miR-200b-3p
- mmu-miR-219a-5p
- mmu-miR-223-3p
- mmu-miR-23b-3p
- mmu-miR-23b-5p
- mmu-miR-24-3p
- mmu-miR-27a-3p
- mmu-miR-27b-3p
- mmu-miR-28b
- mmu-miR-28c
- mmu-miR-296-3p
- mmu-miR-297a-5p
- mmu-miR-298-5p
- mmu-miR-29a-3p
- mmu-miR-29b-1-5p
- mmu-miR-301b-3p
- mmu-miR-3057-5p
- mmu-miR-3065-5p
- mmu-miR-3067-5p
- mmu-miR-30e-5p
- mmu-miR-3102-5p
- mmu-miR-324-3p
- mmu-miR-329-3p
- mmu-miR-33-5p
- mmu-miR-338-3p
- mmu-miR-340-5p
- mmu-miR-34b-3p
- mmu-miR-34b-5p
- mmu-miR-3572-3p
- mmu-miR-362-3p
- mmu-miR-362-5p
- mmu-miR-425-5p
- mmu-miR-466d-5p
- mmu-miR-466f-3p
- mmu-miR-466i-5p
- mmu-miR-466k
- mmu-miR-466l-5p
- mmu-miR-466q
- mmu-miR-467f
- mmu-miR-497b
- mmu-miR-511-5p
- mmu-miR-5119
- mmu-miR-5130
- mmu-miR-532-5p
- mmu-miR-541-5p
- mmu-miR-669c-3p
- mmu-miR-671-3p
- mmu-miR-6927-3p
- mmu-miR-6945-3p
- mmu-miR-6951-5p
- mmu-miR-7013-3p
- mmu-miR-7026-5p
- mmu-miR-7035-3p
- mmu-miR-7042-3p
- mmu-miR-7217-5p
- mmu-miR-7233-3p
- mmu-miR-758-3p
- mmu-miR-764-3p
- mmu-miR-7648-5p
- mmu-miR-7b-5p
- mmu-miR-9-5p
- mmu-miR-96-3p

microRNA set: adrenal gland development (GO:0030325)
